GO term: positive regulation of granzyme B production
Species: Macaca mulatta
Database: Gene Ontology annotations
Description: Any process that activates or increases the frequency, rate, or extent of production of granzyme B.
Identifier: GO:0071663
Parent terms: is a positive regulation of production of molecular mediator of immune response; is a regulation of granzyme B production
Regulates: positively regulates granzyme B production
Aspect: biological process
Evidence codes: IEA electronic annotation

Genes annotated directly (2):
- CD244 (CD244 molecule): involved in, IEA
- PTPN22 (protein tyrosine phosphatase non-receptor type 22): involved in, IEA
